Organism: Homo sapiens
Source: Harmonizome dataset COSMIC Cell Line Gene CNV Profiles
Set type: cell line
Association: gene-cell line associations by copy number variation of gene across cell lines
Measurement: copy number variation by microarray

High copy number (2):
CCND1, LTO1

Low copy number (35):
GPR21, ZBTB26, OR1L6, OR1B1, RABGAP1, OR1L1, OR1L3, ZBTB6, OR1Q1, OR1L4, SNORD90, OR5C1, OR1K1, RC3H2, PDCL, CYP2A6, SIGLEC14, IFNB1, IFNW1, IFNA21, IFNA4, IFNA17, IFNA16, IFNA10, IFNA14,
IFNA7, IFNA22P, IFNA5, KLHL9, IFNA6, IFNA13, IFNA2, IFNA8, IFNA1, IFNE

Gene list: DSH1
